Extrapyramidal Disorders
Homo sapiens, DisGeNET, curated associations

UMLS: C0015371
Class: Disease or Syndrome

Associated genes (12):
- PRL (prolactin): score 0.32; CTD; 1 papers
- CYP2D6 (cytochrome P450 family 2 subfamily D member 6 (gene/pseudogene)): score 0.31; CTD; 1 papers
- DRD2 (dopamine receptor D2): score 0.31; CTD; 5 papers
- DRD3 (dopamine receptor D3): score 0.30; CTD; 1 papers
- HTR2A (5-hydroxytryptamine receptor 2A): score 0.30; CTD; 1 papers
- PDGFB (platelet derived growth factor subunit B): score 0.30; CTD; 1 papers
- PDGFRB (platelet derived growth factor receptor beta): score 0.30; CTD; 1 papers
- SLC20A2 (solute carrier family 20 member 2): score 0.30; CTD; 1 papers
- PDE8B (phosphodiesterase 8B): score 0.30; CTD; 1 papers
- XPR1 (xenotropic and polytropic retrovirus receptor 1): score 0.30; CTD; 1 papers
- MICU1 (mitochondrial calcium uptake 1): score 0.30; CTD; 1 papers
- SLC19A3 (solute carrier family 19 member 3): score 0.30; CTD; 1 papers
